Organism: Homo sapiens
Source: Gene Ontology annotations
Aspect: biological process
Evidence codes: IBA biological aspect of ancestor; IMP mutant phenotype

Genes annotated directly (2):
- CACNA1C (calcium voltage-gated channel subunit alpha1 C): involved in, IMP PMID:15454078
- GATA3 (GATA binding protein 3): involved in, IBA

Further genes annotated to more specific terms (95):
- NFKBIZ (NFKB inhibitor zeta)
- AIRE (autoimmune regulator)
- HMGB2 (high mobility group box 2)
- FOXN1 (forkhead box N1)
- RIPK3 (receptor interacting serine/threonine kinase 3)
- NBN (nibrin)
- EXOSC3 (exosome component 3)
- REV1 (REV1 DNA directed polymerase)
- PRKDC (protein kinase, DNA-activated, catalytic subunit)
- MSH6 (mutS homolog 6)
- SHLD2 (shieldin complex subunit 2)
- CTNNBL1 (catenin beta like 1)
- TP53 (tumor protein p53)
- SOD1 (superoxide dismutase 1)
- CD40LG (CD40 ligand)
- TGFBR1 (transforming growth factor beta receptor 1)
- DCAF1 (DDB1 and CUL4 associated factor 1)
- ZBTB1 (zinc finger and BTB domain containing 1)
- HES1 (hes family bHLH transcription factor 1)
- SMC4 (structural maintenance of chromosomes 4)
- ADAM17 (ADAM metallopeptidase domain 17)
- HMGB1 (high mobility group box 1)
- PSG9 (pregnancy specific beta-1-glycoprotein 9)
- SAMHD1 (SAM and HD domain containing deoxynucleoside triphosphate triphosphohydrolase 1)
- POLQ (DNA polymerase theta)
- PMS2 (PMS1 homolog 2, mismatch repair system component)
- HLA-E (major histocompatibility complex, class I, E)
- RAG2 (recombination activating 2)
- SHH (sonic hedgehog signaling molecule)
- SBDS (SBDS ribosome maturation factor)
- TCF3 (transcription factor 3)
- SMC2 (structural maintenance of chromosomes 2)
- LRRC17 (leucine rich repeat containing 17)
- XRCC4 (X-ray repair cross complementing 4)
- MSH2 (mutS homolog 2)
- CXCR5 (C-X-C motif chemokine receptor 5)
- PITX2 (paired like homeodomain 2)
- FOXJ1 (forkhead box J1)
- BAP1 (BRCA1 associated deubiquitinase 1)
- HAVCR2 (hepatitis A virus cellular receptor 2)
- RET (ret proto-oncogene)
- FADD (Fas associated via death domain)
- ZBTB16 (zinc finger and BTB domain containing 16)
- LGALS9 (galectin 9)
- TCF21 (transcription factor 21)
- RAG1 (recombination activating 1)
- SIX1 (SIX homeobox 1)
- ACOD1 (aconitate decarboxylase 1)
- FGF10 (fibroblast growth factor 10)
- YY1 (YY1 transcription factor)
- CDH17 (cadherin 17)
- MAD2L2 (mitotic arrest deficient 2 like 2)
- CCR6 (C-C motif chemokine receptor 6)
- MLH1 (mutL homolog 1)
- EPHB3 (EPH receptor B3)
- PTPRC (protein tyrosine phosphatase receptor type C)
- SANBR (SANT and BTB domain regulator of CSR)
- PCYT1A (phosphate cytidylyltransferase 1A, choline)
- TRAF3IP2 (TRAF3 interacting protein 2)
- ICOS (inducible T cell costimulator)
- HSPD1 (heat shock protein family D (Hsp60) member 1)
- NHEJ1 (non-homologous end joining factor 1)
- TNFAIP3 (TNF alpha induced protein 3)
- TBX1 (T-box transcription factor 1)
- POLL (DNA polymerase lambda)
- SHLD1 (shieldin complex subunit 1)
- RNF8 (ring finger protein 8)
- CYREN (cell cycle regulator of NHEJ)
- SHLD3 (shieldin complex subunit 3)
- HMCES (5-hydroxymethylcytosine binding, ES cell specific)
- LRP5 (LDL receptor related protein 5)
- HAND2 (heart and neural crest derivatives expressed 2)
- CITED2 (Cbp/p300 interacting transactivator with ED-rich tail 2)
- LILRB4 (leukocyte immunoglobulin like receptor B4)
- RORC (RAR related orphan receptor C)
- PDPN (podoplanin)
- RNF168 (ring finger protein 168)
- ARTN (artemin)
- PCID2 (PCI domain containing 2)
- NCAPH (non-SMC condensin I complex subunit H)
- LTBR (lymphotoxin beta receptor)
- TGFB1 (transforming growth factor beta 1)
- MSH3 (mutS homolog 3)
- BATF (basic leucine zipper ATF-like transcription factor)
- PRDM16 (PR/SET domain 16)
- AICDA (activation induced cytidine deaminase)
- NKX2-5 (NK2 homeobox 5)
- FOXE1 (forkhead box E1)
- LIG4 (DNA ligase 4)
- EXOSC6 (exosome component 6)
- MCM3AP (minichromosome maintenance complex component 3 associated protein)
- LYN (LYN proto-oncogene, Src family tyrosine kinase)
- ZBTB46 (zinc finger and BTB domain containing 46)
- FOXI3 (forkhead box I3)
- HLA-G (major histocompatibility complex, class I, G)

GO term: immune system development
The process whose specific outcome is the progression of an organismal system whose objective is to provide calibrated responses by an organism to a potential internal or invasive threat, over time, from its formation to the mature structure. A system is a regularly interacting or interdependent group of organs or tissues that work together to carry out a given biological process.
Identifier: GO:0002520
Parent terms: is a immune system process; is a system development; is a animal gross anatomical part developmental process
Child terms with annotated genes: somatic diversification of immune receptors (44); tolerance induction (16); hematopoietic or lymphoid organ development (38)
